mitochondrial nucleoid
Candida tropicalis MYA-3404, Gene Ontology annotations

The region of a mitochondrion to which the DNA is confined.

Identifier: GO:0042645
Parent terms: is a nucleoid; is a intracellular membraneless organelle; part of mitochondrial matrix
Child terms with annotated genes: mitochondrial chromosome (2)
Aspect: cellular component
Evidence codes: IEA electronic annotation

Genes annotated directly: located in, IEA (8):
ACO1 COX4 CTRG_01738 CTRG_05398 GCF1 LAT1 MGM101 RIM1

Further genes annotated to more specific terms (1):
HFL1
